HOXB9
Homo sapiens, miEAA, miRTarBase mature

microRNAs (2):
hsa-miR-192-5p, hsa-miR-215-5p
